Disease: Bardet-Biedl syndrome 13
Species: Rattus norvegicus
Database: Rat Genome Database disease ontology annotations
Description: A Bardet-Biedl syndrome that has material basis in compound heterozygous mutation in the MKS1 gene on chromosome 17q22.
Identifier: DOID:0110135
Synonyms: BBS13
Parent terms: is a Bardet-Biedl syndrome
Evidence codes: ISO sequence orthology

Genes annotated directly (1):
- Mks1 (MKS transition zone complex subunit 1): ISO from CTD; ISO from OMIM; ISO from ClinVar PMID:16199547
